# Tenocytes, Tendon

Organism: Mus musculus
Source: singleCellBase
Tissue: Tendon

Markers, PMID 31961320 (5):
Col11a1, Col1a1, Fmod, Scx, Tnmd

Papers: Tgfbeta signaling is critical for maintenance of the tendon cell fate
